KIF16B (Homo sapiens): relations recorded in curated interaction databases

KIF16B interacts with AKAP1 (BioGRID) [PMID 34079125]; ALOX5 (IntAct/BioGRID) [PMID 28514442, 33961781]; AMOT (BioGRID) [PMID 34079125]; ANAPC2 (BioGRID) [PMID 34079125]; ANKFY1 (BioGRID) [PMID 34079125]; ATG16L1 (BioGRID) [PMID 37689310]; ATG9A (BioGRID) [PMID 34369648]; AURKA (IntAct/BioGRID) [PMID 26496610]; BAG2 (BioGRID) [PMID 33961781]; CARM1 (IntAct/BioGRID) [PMID 28514442, 33961781]; CCT8L2 (BioGRID) [PMID 33961781]; CCZ1 (BioGRID) [PMID 28514442, 33961781]; CCZ1B (IntAct/BioGRID) [PMID 28514442, 33961781]; CFTR (IntAct) [PMID 36012204]; CMTR1 (BioGRID) [PMID 33961781]; CPNE7 (BioGRID) [PMID 33961781]; CXADR (BioGRID) [PMID 34079125]; DHFR2 (BioGRID) [PMID 34079125]; DNAJC1 (BioGRID) [PMID 33957083]; DNAJC5 (BioGRID) [PMID 33957083]; EEA1 (IntAct) [PMID 17641687]; EGFR (BioGRID) [PMID 35384245]; GABARAPL2 (IntAct/BioGRID) [PMID 32296183]; GAR1 (IntAct/BioGRID) [PMID 26496610]; GINS4 (IntAct/BioGRID) [PMID 32296183].
KIF16B interacts with GJA1 (BioGRID) [PMID 34079125]; HNRNPCL2 (BioGRID) [PMID 33961781]; HSD17B11 (BioGRID) [PMID 34079125]; HSD3B7 (BioGRID) [PMID 34079125]; HSPA8 (BioGRID) [PMID 33961781]; IFITM1 (BioGRID) [PMID 34709727]; IFITM3 (BioGRID) [PMID 34709727]; IL16 (IntAct/BioGRID) [PMID 32296183]; ITSN1 (BioGRID) [PMID 22558309]; KIFBP (IntAct/BioGRID) [PMID 28514442, 33961781]; KRAS (BioGRID) [PMID 30639242]; KRT8 (BioGRID) [PMID 34079125]; LAMP2 (BioGRID) [PMID 34079125]; LAMP3 (BioGRID) [PMID 34079125]; LAMTOR1 (BioGRID) [PMID 34079125]; LCK (BioGRID) [PMID 34079125]; LGALS3 (IntAct/BioGRID) [PMID 32296183]; MAGOH (IntAct/BioGRID) [PMID 26496610]; MON1B (IntAct/BioGRID) [PMID 28514442, 33961781]; NR3C1 (BioGRID) [PMID 31182584]; NUP155 (BioGRID) [PMID 34079125]; OCIAD1 (BioGRID) [PMID 32877691]; OTULINL (BioGRID) [PMID 31056421]; PANX1 (BioGRID) [PMID 34079125]; PRKAA1 (IntAct/BioGRID) [PMID 27107012].
KIF16B interacts with PRKAA2 (IntAct/BioGRID) [PMID 32296183]; PTPRN (BioGRID) [PMID 33961781]; QKI (BioGRID) [PMID 33961781]; RAB11A (BioGRID) [PMID 34079125]; RAB4A (BioGRID) [PMID 34079125]; RAB5A (BioGRID) [PMID 34079125]; RAB7A (BioGRID) [PMID 34432599]; RAB9A (BioGRID) [PMID 34079125]; RFFL (BioGRID) [PMID 30659120]; RHOB (BioGRID) [PMID 34079125]; RHOT2 (BioGRID) [PMID 32877691]; S100A2 (BioGRID) [PMID 33961781]; S100P (BioGRID) [PMID 33961781]; SEPTIN10 (BioGRID) [PMID 34079125]; SLC25A46 (BioGRID) [PMID 32877691]; SMYD1 (IntAct/BioGRID) [PMID 32296183]; SPAG9 (IntAct/BioGRID) [PMID 28514442]; STX7 (BioGRID) [PMID 34079125]; TCEANC (IntAct/BioGRID) [PMID 32296183]; TEPSIN (IntAct/BioGRID) [PMID 26496610]; TGOLN2 (IntAct/BioGRID) [PMID 29568061]; TMT1A (BioGRID) [PMID 34079125]; TP53 (BioGRID) [PMID 32807901]; TSR2 (IntAct/BioGRID) [PMID 32296183]; VIRMA (BioGRID) [PMID 29507755].
KIF16B interacts with VPS33A (BioGRID) [PMID 29778605]; ZRANB1 (BioGRID) [PMID 35944360].